GO term: calcium, potassium:sodium antiporter activity
Species: Mus musculus
Database: Gene Ontology annotations
Description: Enables the transfer of a solute or solutes from one side of a membrane to the other according to the reaction: Ca2+(in) + K+(in) + Na+(out) = Ca2+(out) + K+(out) + Na+(in).
Identifier: GO:0008273
Parent terms: is a calcium:sodium antiporter activity; is a solute:potassium antiporter activity
Aspect: molecular function
Evidence codes: IBA biological aspect of ancestor; IDA direct assay; IEA electronic annotation; IMP mutant phenotype; ISA sequence alignment; ISO sequence orthology; ISS sequence or structural similarity

Genes annotated directly (5):
- Slc24a1 (solute carrier family 24 (sodium/potassium/calcium exchanger), member 1): enables, IEA; ISS; IBA; ISO
- Slc24a2 (solute carrier family 24 (sodium/potassium/calcium exchanger), member 2): enables, ISS; IBA; ISO; ISO PMID:18166528
- Slc24a3 (solute carrier family 24 (sodium/potassium/calcium exchanger), member 3): enables, IDA PMID:11294880; ISS; IBA; ISO; 2 more
- Slc24a4 (solute carrier family 24 (sodium/potassium/calcium exchanger), member 4): enables, IDA PMID:27093457; IMP (part of detection of chemical stimulus involved in sensory perception of smell; part of membrane depolarization; part of response to odorant; occurs in olfactory epithelial cell) PMID:28053034; ISS; IBA; 3 more
- Slc24a5 (solute carrier family 24, member 5): enables, ISS; IBA; IEA; ISO; 1 more
